thymic cancer cell
Homo sapiens, Harmonizome dataset TISSUES Text-mining Tissue Protein Expression Evidence Scores

Set type: tissue
Association: protein-tissue associations from automated text-mining of biomedical literature
Measurement: association by text-mining

Genes (137):
- IL2 (interleukin 2)
- SMARCC1 (SWI/SNF related BAF chromatin remodeling complex subunit C1)
- MATR3 (matrin 3)
- ENDOU (endonuclease, poly(U) specific)
- IL1A (interleukin 1 alpha)
- THY1 (Thy-1 cell surface antigen)
- NOB1 (NIN1 (RPN12) binding protein 1 homolog)
- CD4 (CD4 molecule)
- LCK (LCK proto-oncogene, Src family tyrosine kinase)
- PIGL (phosphatidylinositol glycan anchor biosynthesis class L)
- CD8B (CD8 subunit beta)
- NR3C1 (nuclear receptor subfamily 3 group C member 1)
- ICOS (inducible T cell costimulator)
- MYBBP1A (MYB binding protein 1a)
- MSMB (microseminoprotein beta)
- EFEMP1 (EGF-like fibulin extracellular matrix protein 1)
- NRARP (NOTCH regulated ankyrin repeat protein)
- IL1B (interleukin 1 beta)
- SMARCC2 (SWI/SNF related BAF chromatin remodeling complex subunit C2)
- TSN (translin)
- ERO1A (endoplasmic reticulum oxidoreductase 1 alpha)
- IL1RN (interleukin 1 receptor antagonist)
- HPCAL1 (hippocalcin like 1)
- HLA-B (major histocompatibility complex, class I, B)
- H2BC10 (H2B clustered histone 10)
- H2BC6 (H2B clustered histone 6)
- CCNT1 (cyclin T1)
- PSMA1 (proteasome 20S subunit alpha 1)
- H2BC8 (H2B clustered histone 8)
- ATP5F1E (ATP synthase F1 subunit epsilon)
- PRKCH (protein kinase C eta)
- HMGN1 (high mobility group nucleosome binding domain 1)
- RRM2 (ribonucleotide reductase regulatory subunit M2)
- MS4A3 (membrane spanning 4-domains A3)
- ST14 (ST14 transmembrane serine protease matriptase)
- IL4 (interleukin 4)
- NFKBIA (NFKB inhibitor alpha)
- DOCK2 (dedicator of cytokinesis 2)
- IGFBP6 (insulin like growth factor binding protein 6)
- CD3G (CD3 gamma subunit of T-cell receptor complex)
- DOCK5 (dedicator of cytokinesis 5)
- TGFB1 (transforming growth factor beta 1)
- TXN (thioredoxin)
- MAP4K1 (mitogen-activated protein kinase kinase kinase kinase 1)
- CSF2 (colony stimulating factor 2)
- STK16 (serine/threonine kinase 16)
- S1PR4 (sphingosine-1-phosphate receptor 4)
- PLAA (phospholipase A2 activating protein)
- CD40LG (CD40 ligand)
- TSPAN1 (tetraspanin 1)
- IL3 (interleukin 3)
- CD79A (CD79a molecule)
- TRAC (T cell receptor alpha constant)
- CD40 (CD40 molecule)
- HPCA (hippocalcin)
- CD5 (CD5 molecule)
- SCARF1 (scavenger receptor class F member 1)
- HDLBP (high density lipoprotein binding protein)
- MMP11 (matrix metallopeptidase 11)
- CANX (calnexin)
- TXN2 (thioredoxin 2)
- FANCB (FA complementation group B)
- CLDN4 (claudin 4)
- FAU (FAU ubiquitin like and ribosomal protein S30 fusion)
- IL5 (interleukin 5)
- STAP2 (signal transducing adaptor family member 2)
- REL (REL proto-oncogene, NF-kB subunit)
- UMPS (uridine monophosphate synthetase)
- LATS1 (large tumor suppressor kinase 1)
- CD53 (CD53 molecule)
- EIF4B (eukaryotic translation initiation factor 4B)
- OVGP1 (oviductal glycoprotein 1)
- PIGF (phosphatidylinositol glycan anchor biosynthesis class F)
- PRDM2 (PR/SET domain 2)
- PRDX3 (peroxiredoxin 3)
- LSR (lipolysis stimulated lipoprotein receptor)
- GCNT4 (glucosaminyl (N-acetyl) transferase 4)
- B2M (beta-2-microglobulin)
- TRAF6 (TNF receptor associated factor 6)
- RUNX1 (RUNX family transcription factor 1)
- TNF (tumor necrosis factor)
- GNA15 (G protein subunit alpha 15)
- GNA11 (G protein subunit alpha 11)
- JUN (Jun proto-oncogene, AP-1 transcription factor subunit)
- CBL (Cbl proto-oncogene)
- PRDX1 (peroxiredoxin 1)
- ROS1 (ROS proto-oncogene 1, receptor tyrosine kinase)
- RPS6KA1 (ribosomal protein S6 kinase A1)
- PSMC6 (proteasome 26S subunit, ATPase 6)
- GCNT1 (glucosaminyl (N-acetyl) transferase 1)
- PIGA (phosphatidylinositol glycan anchor biosynthesis class A)
- GCNT2 (glucosaminyl (N-acetyl) transferase 2 (I blood group))
- MYB (MYB proto-oncogene, transcription factor)
- MBP (myelin basic protein)
- PPP6C (protein phosphatase 6 catalytic subunit)
- SPI1 (Spi-1 proto-oncogene)
- TAPBP (TAP binding protein)
- PPP5C (protein phosphatase 5 catalytic subunit)
- IFNG (interferon gamma)
- PPP3CC (protein phosphatase 3 catalytic subunit gamma)
- POMC (proopiomelanocortin)
- CD58 (CD58 molecule)
- PPP2CB (protein phosphatase 2 catalytic subunit beta)
- IGLV7-43 (immunoglobulin lambda variable 7-43)
- PDYN (prodynorphin)
- HLA-E (major histocompatibility complex, class I, E)
- IFNA2 (interferon alpha 2)
- IFNA1 (interferon alpha 1)
- PPEF1 (protein phosphatase with EF-hand domain 1)
- CD69 (CD69 molecule)
- PPP1CB (protein phosphatase 1 catalytic subunit beta)
- IL2RA (interleukin 2 receptor subunit alpha)
- CDK9 (cyclin dependent kinase 9)
- CD55 (CD55 molecule (Cromer blood group))
- GSTA3 (glutathione S-transferase alpha 3)
- ADCY2 (adenylate cyclase 2)
- GSTA2 (glutathione S-transferase alpha 2)
- PPP3CB (protein phosphatase 3 catalytic subunit beta)
- GSTA4 (glutathione S-transferase alpha 4)
- GSTA1 (glutathione S-transferase alpha 1)
- CD226 (CD226 molecule)
- IL18 (interleukin 18)
- PPP1CC (protein phosphatase 1 catalytic subunit gamma)
- ATF2 (activating transcription factor 2)
- FOSL1 (FOS like 1, AP-1 transcription factor subunit)
- IL6R (interleukin 6 receptor)
- DPYD (dihydropyrimidine dehydrogenase)
- BIRC3 (baculoviral IAP repeat containing 3)
- TYMS (thymidylate synthetase)
- PTPRC (protein tyrosine phosphatase receptor type C)
- IGF1R (insulin like growth factor 1 receptor)
- HSP90AA1 (heat shock protein 90 alpha family class A member 1)
- CDK4 (cyclin dependent kinase 4)
- B3GAT1 (beta-1,3-glucuronyltransferase 1)
- LYZ (lysozyme)
- ACP3 (acid phosphatase 3)
- RNASEL (ribonuclease L)
